Organism: Homo sapiens
Source: Harmonizome dataset Pathway Commons Protein-Protein Interactions
Set type: interacting protein
Association: protein-protein associations from low-throughput or high-throughput protein-protein interaction data
Measurement: association by data aggregation

Genes (7):
CNKSR2, ELAVL1, LATS1, LATS2, MAPK14, NT5C2, PPBP

Set: MOB3B
MOB kinase activator 3B. The protein encoded by this gene shares similarity with the yeast Mob1 protein. Yeast Mob1 binds Mps1p, a protein kinase essential for spindle pole body duplication and mitotic checkpoint regulation. This gene is located on the opposite strand as the interferon kappa precursor (IFNK) gene. [provided by RefSeq, Jul 2008] (NCBI Entrez Gene Database, 79817)
Link: http://www.ncbi.nlm.nih.gov/gene/79817
